Organism: Rattus norvegicus
Source: Gene Ontology annotations
Aspect: biological process
Evidence codes: IEA electronic annotation; ISO sequence orthology; ISS sequence or structural similarity

Genes annotated directly (5):
- Ccl19 (C-C motif chemokine ligand 19): involved in, ISO
- Ccr7 (C-C motif chemokine receptor 7): involved in, IEA; ISO
- F2rl1 (F2R like trypsin receptor 1): involved in, ISS; IEA; ISO
- Prtn3 (proteinase 3): involved in, ISO
- Taok3 (TAO kinase 3): involved in, ISS; IEA

Shown not to apply (1):
- Lgals5 (galectin 5): involved in, ISO

GO term: mature conventional dendritic cell differentiation
The process in which antigen-activated dendritic cells acquire the specialized features of a mature conventional dendritic cell. Mature conventional dendritic cells upregulate the surface expression of MHC molecules, chemokine receptors and adhesion molecules, and increase the number of dendrites (cytoplasmic protrusions) in preparation for migration to lymphoid organs where they present antigen to T cells.
Identifier: GO:0097029
Parent terms: is a myeloid leukocyte differentiation; is a dendritic cell differentiation
